MMR
Rattus norvegicus, Reactome, Enrichment Map gene sets

Identifier: R-RNO-5358508.1
Note: members projected from human orthologs

Genes (14):
- Pold4 (DNA polymerase delta 4, accessory subunit)
- Msh2 (mutS homolog 2)
- Mlh1 (mutL homolog 1)
- Pold3 (DNA polymerase delta 3, accessory subunit)
- Pold2 (DNA polymerase delta 2, accessory subunit)
- Rpa3 (replication protein A3)
- Rpa2 (replication protein A2)
- Exo1 (exonuclease 1)
- Lig1 (DNA ligase 1)
- Rpa1 (replication protein A1)
- Msh6 (mutS homolog 6)
- Pcna (proliferating cell nuclear antigen)
- Pms2 (PMS1 homolog 2, mismatch repair system component)
- Pold1 (DNA polymerase delta 1, catalytic subunit)
